Relations of Homo sapiens TRAF3IP2 in MSigDB transcription factor motif sets, through Pathway Commons

TRAF3IP2 has its expression controlled by ATP12A; HOXA3; JUN; POU2F1; SRF; ZEB1; ZIC1; ZIC2; ZIC3.